Organism: Homo sapiens
Source: Harmonizome dataset GO Biological Process Annotations 2023
Set type: biological process
Association: gene-biological process associations from curated gene annotations
Measurement: association by literature curation

Genes (32):
BCL9, DKK3, EID2, ENG, FKBP1A, FOLR1, FST, FSTL1, FSTL3, FSTL4, FSTL5, IL17F, ITGA3, LATS1, LATS2, LTBP4, NREP, PALS1, PCSK6, SFRP4, SMAD2, SMAD3, SMAD4, SMAD7, SMURF2,
SOX11, TFAP2B, TGFB1, TRIM33, TWSG1, XIAP, ZNF703

Set: regulation of transmembrane receptor protein serine/threonine kinase signaling pathway
Any process that modulates the rate, frequency, or extent of the series of molecular signals generated as a consequence of a transmembrane receptor serine/threonine kinase binding to its physiological ligand. (Gene Ontology, GO_0090092)
Link: http://amigo.geneontology.org/amigo/term/GO_0090092
